Organism: Homo sapiens
Source: Harmonizome dataset HMDB Metabolites of Enzymes
Set type: metabolite
Association: protein-metabolite associations by manual literature curation
Measurement: association by literature curation

Genes (34):
CD36 LIPE PNLIPRP1 DGAT2 PLB1 CETP PNLIPRP2 APOE MOGAT2 APOC3 CEL MOGAT3 LPL CES1 LIPG APOA1 PNPLA3 LIPF CPT2 PNLIP P4HB MOGAT1 CPT1A PNPLA4 APOB
LIPC MTTP APOA5 DGAT1 CPT1B SLC27A1 APOA4 MGLL LIPA

Gene set: TG(24:0/22:5(7Z,10Z,13Z,16Z,19Z)/20:2n6)
Link: http://www.hmdb.ca/metabolites/HMDB47664
